Drugs and their targets in the Therapeutic Target Database (DSigDB)
Organism: Homo sapiens

Turbinatine: inhibitor of ACHE
Territrem B: inhibitor of ACHE
malathion: inhibitor of ACHE; drug s of ACHE
(S)-TACRINE(10)-HUPYRIDONE: inhibitor of ACHE
(RS)-tacrine(10)-hupyridone: inhibitor of ACHE
MF 268: inhibitor of ACHE
CHEMBL523852: inhibitor of ACHE
ambenonium: inhibitor of ACHE; drug s of ACHE
Clebopride: inhibitor of ACHE
Bis(20)-Huperzine B: inhibitor of ACHE
CHEMBL1082738: inhibitor of ACHE
CHEMBL603100: inhibitor of ACHE
MESUAGENIN A: inhibitor of ACHE
N-propylnorlitebamine: inhibitor of ACHE
carinatumins B (2): inhibitor of ACHE
Huperzine A: inhibitor of ACHE
Tacrine: inhibitor of ACHE; drug s of ACHE
Isosorbide-di-phenylcarbamate: inhibitor of ACHE
Monoisopropylphosphorylserine: inhibitor of ACHE
DEMECARIUM BROMIDE: inhibitor of ACHE; drug s of ACHE
NEOSTIGMINE: inhibitor of ACHE; drug s of ACHE
10-Hydroxy-infractopicrin: inhibitor of ACHE
chlorpyrifos: inhibitor of ACHE
Bis(16)-Huperzine B: inhibitor of ACHE
pyridostigmine: inhibitor of ACHE; drug s of ACHE
MESUAGENIN B: inhibitor of ACHE
Infractopicrin: inhibitor of ACHE
Lysicamine: inhibitor of ACHE
N-allylnorgalanthamine: inhibitor of ACHE
Edrophonium bromide: inhibitor of ACHE
rivastigmine: inhibitor of ACHE; drug s of ACHE
Ethyl octylfluorophosphonate: inhibitor of ACHE
Isosorbide-di-(ethylcarbamate): inhibitor of ACHE
Taspine: inhibitor of ACHE
Bis(12)-Huperzine B: inhibitor of ACHE
Physostigmine salicylate: inhibitor of ACHE
AP-2238: inhibitor of ACHE
N-isobutylnorlitebamine: inhibitor of ACHE
Velnacrine: inhibitor of ACHE
Dipyroxime: inhibitor of ACHE
